Phenotype: resistance to chemicals: increased (2-aminopentanoic acid)
Species: Saccharomyces cerevisiae S288C
Database: Saccharomyces Genome Database phenotype annotations
Parent terms: is a resistance to chemicals: increased

Genes whose perturbation gives this phenotype (1):
- ILV6 (acetolactate synthase regulatory subunit): reduction of function, classical genetics PMID:29477860
